Organism: Homo sapiens
Source: Harmonizome dataset GeneRIF Biological Term Annotations
Set type: biological term
Association: gene-biological term associations from literature-supported statements describing functions of genes
Measurement: association by literature curation

Genes (51):
ADRA2B, AMH, APBA3, APP, AQP2, BDNF, CCNA1, CCNB1, CCNB2, CDC25A, CDH1, CFTR, COMT, COPG1, CREB1, DAOA, DCTN1, DTNBP1, ECM1, EPO, FLT1, FST, IGF1, IGF2, IGFBP3,
IGFBP4, KDELR1, MAN1B1, MMP24, NRG1, NRGN, NRSN1, PLN, PRM1, PRM2, PTPN2, RAPGEF4, RETN, SGK1, SLC22A6, SLC23A2, SMAD2, SMAD3, SMAD4, SNX1, SNX2, SUN2, TEX101, VEGFA, WWC1,
YWHAB

Set: retrieval
